Nedd4
Mus musculus, miEAA, NPInter mature

microRNAs (19):
mmu-miR-128-3p, mmu-miR-141-3p, mmu-miR-199a-3p, mmu-miR-199b-3p, mmu-miR-216a-5p, mmu-miR-27a-3p, mmu-miR-27b-3p, mmu-miR-382-3p, mmu-miR-455-3p, mmu-miR-467c-5p, mmu-miR-467d-3p, mmu-miR-540-3p, mmu-miR-582-3p, mmu-miR-6539, mmu-miR-669j, mmu-miR-704, mmu-miR-871-5p, mmu-miR-880-3p, mmu-miR-881-3p
